PMC1665458__F7
Homo sapiens, Harmonizome dataset PFOCR Pathway Figure Associations 2023

Proteins differentially regulated in RCC involved in carbohydrate metabolism are shown overlaid on the glycolysis and gluconeogenesis pathway KEGG #00010 diagram (Pathway Figure Optical Character Recognition, )

Study: PMC1665458
Link: https://pfocr.wikipathways.org/figures/PMC1665458__F7.html
Set type: pathway

Genes (9):
ACAT1, AKR1A1, ALDOA, ECHS1, ENO2, LDHA, PCK2, SUCLG1, TYR
